Organism: Macaca mulatta
Source: Gene Ontology annotations
Aspect: molecular function
Evidence codes: IBA biological aspect of ancestor; IEA electronic annotation

Genes annotated directly (3):
- TNFSF4 (TNF superfamily member 4): enables, IBA
- TNFSF9 (TNF superfamily member 9): enables, IEA; IBA
- TNFSF18 (TNF superfamily member 18): enables, IBA; IEA

Genes annotated directly: enables, IEA (4):
ADAM8, FADD, TNFSF10, TNFSF11

Further genes annotated to more specific terms (28):
BABAM2, CD40LG, CD70, DAB2IP, EDA, FASLG, FEM1B, LTA, LTB, NOL3, RIPK1, SIVA1, STAT1, TMBIM1, TNF, TNFSF12, TNFSF13, TNFSF13B, TNFSF14, TNFSF15, TNFSF8, TRAF1, TRAF2, TRAF3, TRAF4,
TRAF5, TRAF6, TRIM37

GO term: tumor necrosis factor receptor superfamily binding
Binding to a member of the tumor necrosis factor receptor superfamily.
Identifier: GO:0032813
Synonyms: TNF receptor superfamily binding
Parent terms: is a cytokine receptor binding
Child terms with annotated genes: death receptor binding (6); tumor necrosis factor receptor binding (28); CD40 receptor binding (2); CD27 receptor binding (1)
